Organism: Homo sapiens
Source: Human Phenotype Ontology gene annotations

Genes with this phenotype in their diseases (1):
- PTPN11 (protein tyrosine phosphatase non-receptor type 11): metachondromatosis (OMIM:156250)

Phenotype: Multiple digital exostoses
Multiple exostoses originating in the fingers and toes.
Identifier: HP:0005655
Parent terms: is a Multiple exostoses
